positive regulation of chromosome segregation
Homo sapiens, miEAA, miRPathDB GO Biological process mature

microRNAs (7):
hsa-miR-100-5p, hsa-miR-192-5p, hsa-miR-212-3p, hsa-miR-215-5p, hsa-miR-26a-5p, hsa-miR-615-3p, hsa-miR-675-5p
